# sympathetic neuron projection guidance (GO:0097491)

Organism: Mus musculus
Source: miEAA, GO Annotations indirect mature

microRNAs (19):
mmu-miR-466f-3p mmu-miR-700-3p mmu-miR-466l-3p mmu-miR-3082-5p mmu-miR-24-3p mmu-miR-146b-5p mmu-miR-23b-3p mmu-miR-15a-5p mmu-miR-23a-3p mmu-miR-149-5p mmu-miR-146a-5p mmu-miR-5122 mmu-miR-466i-3p mmu-miR-362-3p mmu-miR-1894-3p mmu-miR-124-3p mmu-let-7b-5p mmu-miR-200a-3p mmu-miR-329-3p
